GO term: pyruvate carboxylase activity
Species: Danio rerio
Database: Gene Ontology annotations
Description: Catalysis of the reaction: ATP + bicarbonate + pyruvate = ADP + 2 H+ + oxaloacetate + phosphate.
Identifier: GO:0004736
Parent terms: is a ligase activity, forming carbon-carbon bonds
Aspect: molecular function
Evidence codes: IBA biological aspect of ancestor; IEA electronic annotation

Genes annotated directly (2):
- pcxb (pyruvate carboxylase b): enables, IEA; IBA
- pcxa (pyruvate carboxylase a): enables, IEA; IBA
